GOBP_DETECTION_OF_LIGHT_STIMULUS
Homo sapiens, MSigDB 2026.2.Hs, GO biological process

detection of light stimulus

Exact source: GO:0009583

Members (62):
- ABCA4 (ATP binding cassette subfamily A member 4)
- ARR3 (arrestin 3)
- ATP8A2 (ATPase phospholipid transporting 8A2)
- CABP1 (calcium binding protein 1)
- CABP2 (calcium binding protein 2)
- CABP4 (calcium binding protein 4)
- CABP5 (calcium binding protein 5)
- CACNA1F (calcium voltage-gated channel subunit alpha1 F)
- CACNA2D4 (calcium voltage-gated channel auxiliary subunit alpha2delta 4)
- CAMKMT (calmodulin-lysine N-methyltransferase)
- CCDC66 (coiled-coil domain containing 66)
- CDS1 (CDP-diacylglycerol synthase 1)
- CEP250 (centrosomal protein 250)
- CNGB1 (cyclic nucleotide gated channel subunit beta 1)
- ELOVL4 (ELOVL fatty acid elongase 4)
- EYS (EGF-like photoreceptor maintenance factor)
- GNA11 (G protein subunit alpha 11)
- GNAQ (G protein subunit alpha q)
- GNAT1 (G protein subunit alpha transducin 1)
- GNAT2 (G protein subunit alpha transducin 2)
- GNAT3 (G protein subunit alpha transducin 3)
- GNGT2 (G protein subunit gamma transducin 2)
- GPR52 (G protein-coupled receptor 52)
- GPR88 (G protein-coupled receptor 88)
- GRK1 (G protein-coupled receptor kinase 1)
- GRK4 (G protein-coupled receptor kinase 4)
- GRK7 (G protein-coupled receptor kinase 7)
- GRM6 (glutamate metabotropic receptor 6)
- GUCY2D (guanylate cyclase 2D, retinal)
- GUCY2F (guanylate cyclase 2F, retinal)
- NMT1 (N-myristoyltransferase 1)
- NMT2 (N-myristoyltransferase 2)
- NR2E3 (nuclear receptor subfamily 2 group E member 3)
- OPN1LW (opsin 1, long wave sensitive)
- OPN1MW (opsin 1, medium wave sensitive)
- OPN1MW2 (opsin 1, medium wave sensitive 2)
- OPN1MW3 (opsin 1, medium wave sensitive 3)
- OPN1SW (opsin 1, short wave sensitive)
- OPN3 (opsin 3)
- OPN4 (opsin 4)
- OPN5 (opsin 5)
- PDC (phosducin)
- PDE6A (phosphodiesterase 6A)
- PDE6B (phosphodiesterase 6B)
- PDE6C (phosphodiesterase 6C)
- PDE6H (phosphodiesterase 6H)
- PLEKHB1 (pleckstrin homology domain containing B1)
- PRCD (photoreceptor disc component)
- REEP6 (receptor accessory protein 6)
- RGR (retinal G protein coupled receptor)
- RGS9 (regulator of G protein signaling 9)
- RGS9BP (regulator of G protein signaling 9 binding protein)
- RHO (rhodopsin)
- RP1 (RP1 axonemal microtubule associated)
- RPE65 (retinoid isomerohydrolase RPE65)
- RRH (retinal pigment epithelium-derived rhodopsin homolog)
- SAG (S-antigen visual arrestin)
- SLC24A2 (solute carrier family 24 member 2)
- SLC24A4 (solute carrier family 24 member 4)
- TRPC3 (transient receptor potential cation channel subfamily C member 3)
- TULP1 (TUB like protein 1)
- UNC119 (unc-119 lipid binding chaperone)
